# Fos (Fos proto-oncogene, AP-1 transcription factor subunit)

Organism: Mus musculus
Source: RegNetwork

Targets (795):
Nisch, F3, Atf1, Mapk10, 6430548M08Rik, Dnajb5, Tbc1d8, Itga7, mmu-miR-344h-3p, 2200002D01Rik, Osbpl10, Rab3d, Mir1932, Pusl1, Adra1b, Eml2, mmu-miR-3097-5p, mmu-miR-139-5p, C2cd2, Porcn, Pim2, Gstp1, Crh, Alb, A330093E20Rik,
Smarca5, Hspa5, Eif3j2, mmu-miR-1929-5p, Cxcl14, Mafb, Ptprr, Nup153, Hras, mmu-miR-1247-5p, P2ry6, Hyal4, mmu-miR-181c-3p, Prx, Ccl5, Mir139, Creb1, mmu-miR-125b-5p, Clcf1, Pdia3, Nfatc1, Naxe, Nup98, Notch1, Ctnna1,
Katnb1, Pold4, Pick1, Mir6353, Pcdh17, Vegfc, Pomc, Ghrh, mmu-miR-22-5p, Vegfa, Gm13032, Nap1l2, Gm14137, Cirbp, Prkar2a, Bicdl1, mmu-miR-328-3p, Col7a1, Grpr, Eps8l3, Sertad2, 1700126H18Rik, Ghrl, mmu-miR-22-3p, 5730405O15Rik,
Scarf1, Kcnk10, Hook2, A330023F24Rik, mmu-miR-9-5p, Usp6nl, E2f6, Ctps2, Mir6357, Dysf, Junb, Rbbp7, Mapk8, Mdc1, Hdac3, Gm15328, Hcrt, Eef1d, Vasp, Nkx2-9, mmu-miR-196a-2-3p, Slc3a2, Tmem200a, mmu-miR-153-5p, Trpv1,
Lonrf1, Sox6, Kif5a, Zfp207, Pth1r, mmu-miR-218-5p, Mapk12, Sos2, Mir330, mmu-miR-467e-3p, Bend6, Adm, Camkv, Ninj2, Mir1247, Abhd17b, Mir5131, Plpbp, Ubxn4, Ahcyl2, Nppa, mmu-miR-692, Optn, Barx2, Eif4e,
mmu-miR-471-5p, Taar4, Egf, mmu-miR-449a-5p, Grip1os2, Fbxo10, mmu-miR-330-3p, mmu-miR-3102-5p.2-5p, Dio3os, mmu-miR-3109-5p, Stk40, mmu-miR-471-3p, Spred3, Myc, Irf9, Acadvl, Nfe2l2, 5830428M24Rik, Mir6409, Il1b, mmu-miR-1247-3p, mmu-miR-216a-3p, Mtch2, Prkcb, Pcdh10,
Deaf1, Pak6, mmu-miR-3102-3p.2-3p, Zhx2, Dusp4, mmu-miR-330-5p, Mfsd11, S100a2, Rab26, Nucb2, Klk9, Taf10, Gadd45b, Rin1, Abca17, 4930581F22Rik, mmu-miR-216a-5p, Tprg1, Ewsr1, Traf3, Septin4, mmu-miR-449c-5p, Prkca, Mideas, mmu-miR-140-3p,
Relt, Nuak1, BC031353, Wdr13, mmu-miR-1929-3p, mmu-miR-683, Adra1a, Necab3, Mir195b, Sdcbp2, Coq8b, Zswim7, 4930509K18Rik, Tlr4, Clca2, Mbnl1, Kdm3b, Sox9, Sv2b, Dynlt4, Dlg3, Mir5133, Ky, Tcf12, Rassf1,
mmu-miR-511-5p, Psmc2, Camta1, Patj, Il1a, Cpa6, mmu-miR-181c-5p, Nras, Map3k14, Il10, Cpne8, BC005537, Ca15, Bdnf, Mapk14, mmu-miR-802-5p, Gm20172, Tgfa, Mapk1, Mir1956, Gpr68, Kras, Hpca, mmu-miR-466m-5p, Nherf2,
Sit1, mmu-miR-3083-3p, mmu-miR-3097-3p, Klhl30, mmu-miR-3083-5p, Gm9767, Mir6360, Mir686, Tppp2, Glis2, Mir1961, Irf6, mmu-miR-29c-5p, Gnrh1, 1700003M07Rik, Slc24a2, Il6, Erbb3, Cyld, mmu-miR-5625-5p, Anxa3, mmu-miR-5615-5p, Ikzf3, Bach1, Prkcg,
mmu-miR-449a-3p, Cdk4, Tpd52l2, Brd8, Nog, Mir153, mmu-miR-466b-3p, Cxcr5, Ppp1r13l, D930032P07Rik, Pals1, Pcdhga4, Dyrk1a, Pcsk6, Trp63, mmu-miR-181d-5p, Rom1, mmu-miR-449b, Spmip5, mmu-miR-140-5p, Pnoc, Garin2, mmu-miR-3076-5p, Gata4, Hspa12a,
Mir21b, 4732471J01Rik, Sgsm2, Lrrn4cl, Rbpjl, Plp2, Rtn4rl1, mmu-miR-511-3p, Col5a1, Sprr1a, Vat1, mmu-miR-150-5p, Mir5108, Ccr10, Ddx52, Rit2, Arhgef10l, mmu-miR-149-5p, Ubc, Zbtb32, Hpcal4, Hrh2, Aspscr1, Ar, mmu-miR-30d-5p,
Clu, Arid1b, mmu-miR-1199-3p, Hgf, Jund, Lpin3, Galp, Ly9, Mapre2, Rnf34, Plekhh3, Csrnp1, Pde4a, Lrrc49, A530013C23Rik, Schip1, Mir6375, mmu-miR-149-3p, Rilp, A630095N17Rik, Gdpd3, mmu-miR-3076-3p, Tnfsf4, Cmas, Mir690,
Procr, Smarca4, Myt1l, Jak2, Ctbp1, Ppl, mmu-miR-669a-5p, Fbrs, Plekhg4, Eya1, Adgrf2, Ywhag, Grhl3, 9130024F11Rik, Kmt2b, mmu-miR-467a-5p, Npr2, Apbb2, Myo1e, Skida1, Stat5b, Jun, Gigyf2, Mir132, Slc26a1,
Mir688, Fosl1, Baz2a, Cd209b, Map4k5, Stat3, Tbp, Th, mmu-miR-3109-3p, Il2, mmu-miR-6416-5p, Frmd4a, mmu-miR-1199-5p, mmu-miR-3094-5p, Pou4f3, Bud31, Mir28c, Atp1b1, Lpl, Map7d1, mmu-miR-3096a-5p, Praf2, Prok2, Mir29b-2, Eftud2,
Sbk3, Tnf, Ftl1, Uts2, Unk, mmu-miR-150-3p, mmu-miR-466m-3p, Obscn, Ptgs2, mmu-miR-212-5p, mmu-miR-328-5p, S100a3, Abcf3, Kcnn2, mmu-miR-132-3p, Drd4, Gstp2, BC028528, Pfdn4, Prps1, Rb1cc1, Sall1, Krtap15-1, Strn3, Il4,
Atf7, mmu-miR-208b-3p, Ubald1, St8sia6, mmu-miR-5619-5p, Bricd5, Csf2, mmu-miR-449c-3p, BC048644, mmu-miR-465a-3p, Fgf10, mmu-miR-181d-3p, Apln, Agap3, Mir6395, Reep3, Sh3kbp1, Prss33, LOC100047997, Tgfbr2, Mmp2, Gnat2, C730036E19Rik, Tent5a, Slc35e4,
mmu-miR-802-3p, Stx16, Srf, Il12a, Agtr2, Synpo, Lepr, Esr2, Ank3, Smarcb1, Slc14a2, Vgf, Hs3st3b1, Nmu, Slc38a3, Cd276, Zfp703, Stx17, Mapk3, Usp35, Tmprss13, Tec, Or5aq1, mmu-miR-344e-3p, Gabarapl2,
Rnf115, Polr2h, Trpv3, Mir9-3, Sncg, mmu-miR-9-3p, Ccnd1, Hs3st2, mmu-miR-29c-3p, Xirp1, Mmp10, mmu-miR-30a-3p, Ddr1, Mfng, Krt8, Asah2, Fermt3, Spry3, Ift27, D730001G18Rik, mmu-miR-3102-5p, Nptx2, Shc3, Prl, Fgf15,
mmu-miR-30b-5p, Vps13d, Fam131c, Nrap, Dnaja2, mmu-miR-468-5p, Il12b, Slc38a2, Mapk13, Vegfd, Taf15, Lhx6, Dgkg, mmu-miR-6416-3p, Dab2, Eif3j1, Anapc5, Vdr, Slc9a5, Sod2, mmu-miR-29b-3p, Rpl36a, Pik3r1, Or8g23, Kcnh3,
Mir711, Glp1r, Smarca2, 1700066B17Rik, mmu-miR-148b-5p, mmu-miR-3108-5p, Jrk, Bag3, Psmg3, Gm15417, Adcyap1, Zfp532, mmu-miR-30b-3p, Kat7, Epo, Atf4, Vma22, Laptm5, Ids, Krt72, Kdm3a, Bcar1, Cemip, Tle1, Gtf2i,
Mgat4c, Sncb, Pianp, Vegfb, Stbd1, Tcf3, Yy1, Gnas, Tnni3, Psmc5, Ercc1, Rad23b, Sfrp4, Ttc22, Ccl3, Olr1, Rln3, Txnrd1, mmu-miR-1964-5p, Heph, Lsp1, Gpr108, AU040320, Morrbid, Sash1,
mmu-miR-3096a-3p, Pgf, Zfp771, mmu-miR-467a-3p, Rab37, Nlk, LOC640611, Bhlhe40, Rarg, Mir6356, Best2, Mir29c, Tfpi2, Cdc42, Npas4, Me1, mmu-miR-467e-5p, Pth, Cluh, Bmpr1b, Rabgap1l, mmu-miR-468-3p, Cic, Nts, Chst8,
Rab27b, Phxr4, Pawr, Prss54, Uso1, Agt, Klhl21, Ppp2r1b, Cab39, Ccl4, Taf4, mmu-miR-5615-3p, mmu-miR-344e-5p, Dvl2, Ccna2, mmu-miR-125b-2-3p, Exd1, Zcwpw1, Lrrc74b, St7l, Coq10b, Eps8l2, Lrrfip2, Gm19461, mmu-miR-1186b,
Fbxl7, Mir212, Mmp1a, Tmie, Ltbp2, Sirt7, Hspb6, Rexo2, Clic1, Slc25a12, 5830416I19Rik, mmu-miR-139-3p, Dand5, Kcnk9, mmu-miR-5625-3p, Mir669n, Zfp36, Gm16897, Dock9, Ica1, Rock2, Tubb6, Vgll3, Tuba4a, Cttnbp2nl,
Gal, Tubb4b, mmu-miR-669a-3p, Crabp2, Fads3, mmu-miR-3094-3p, Mmp1b, Wnt11, Ccdc70, Or8b43, mmu-miR-5619-3p, Camk4, Ca4, mmu-miR-883b-5p, Pcdhgb1, Vit, Lmna, Sack1h, Dock3, Hpdl, mmu-miR-466f-5p, Rnf183, Slamf9, Mir6415, Tbc1d17,
mmu-miR-29b-2-5p, Krt4, Tubb3, Hhex, Gast, Pdgfrb, Rara, Or1q1, Cerk, Dusp1, Pgd, mmu-miR-1964-3p, Kcnmb2, mmu-miR-344h-5p, mmu-miR-30a-5p, Shisal1, mmu-miR-212-3p, mmu-miR-148b-3p, Tox3, 4933416M06Rik, Vapa, Plec, Snapc5, Npy, Mir22hg,
Or4c126, Gdnf, Ngf, Zfp574, Lep, mmu-miR-218-2-3p, Mir124-2hg, Stoml2, Mt2, mmu-miR-132-5p, Pla2g2e, Ldb3, Mir30a, Mir5114, mmu-miR-465a-5p, Asb5, Mir125b-2, Fam180a, Mir802, Cldn6, Hoxd10, Soat2, Dus4l, mmu-miR-326-5p, Sftpc,
Six4, mmu-miR-196a-1-3p, Traf2, Mir697, Malt1, mmu-miR-684, mmu-miR-326-3p, Slc4a4, Zc3h12a, mmu-miR-883b-3p, Grin2d, Zyx, Trib1, D930028M14Rik, mmu-miR-680, Ovol1, Dennd1b, Tmem131l, Sema3a, Nol4l, Cckar, Cpeb4, Ndrg4, Olfm2, Arsg,
Anapc15, S100a4, Ucn2, mmu-miR-208b-5p, Gabarapl1, Rc3h1, Sertad1, Tro, Sst, mmu-miR-1957b, Elf5, Skor2, Il11, Btk, Mir5125, Eif1ax, Mir6361, F2, Sptbn4, Stat1, mmu-miR-675-5p, Elf4, Atosb, mmu-miR-3102-3p, Gan,
Tex19.1, mmu-miR-675-3p, Tmem33, Mir6362, Mycbp2, Trim65, mmu-miR-153-3p, mmu-miR-3095-3p, Mapk9, Edn1, Tll1, Anxa10, Eef1a1, Mir2136, Qser1, mmu-miR-3108-3p, Foxo6, Chst4, 1810018F18Rik, Map2k3os, Braf, Tlr2, mmu-miR-3095-5p, mmu-miR-196a-5p, Sirt1,
Faf1, Mmp9, Slc67a1, Fli1, Mir22, Phlda2, Nacc2, Card10, Or52b2, Rtn4rl2, mmu-miR-466b-5p, Blmh, Mmp7, Tnfsf11, Spsb2, Nr0b1, Mapk11, Jak1, mmu-miR-30d-3p, Abhd4
